Organism: Macaca mulatta
Source: Gene Ontology annotations
Aspect: biological process
Evidence codes: IEA electronic annotation

Genes annotated directly (2):
- ILK (integrin linked kinase): involved in, IEA
- EZR (ezrin): involved in, IEA

GO term: protein localization to cell cortex
A process in which a protein is transported to, or maintained in, the cell cortex.
Identifier: GO:0072697
Synonyms: protein localisation to cell cortex
Parent terms: is a protein localization to cell periphery
